Gene list: nf2
Species: Homo sapiens
Database: Harmonizome dataset GeneRIF Biological Term Annotations
Description: neurofibromin 2 (merlin). This gene encodes a protein that is similar to some members of the ERM (ezrin, radixin, moesin) family of proteins that are thought to link cytoskeletal components with proteins in the cell membrane. This gene product has been shown to interact with cell-surface proteins, proteins involved in cytoskeletal dynamics and proteins involved in regulating ion transport. This gene is expressed at high levels during embryonic development; in adults, significant expression is found in Schwann cells, meningeal cells, lens and nerve. Mutations in this gene are associated with neurofibromatosis type II which is characterized by nervous system and skin tumors and ocular abnormalities. Two predominant isoforms and a number of minor isoforms are produced by alternatively spliced transcripts. [provided by RefSeq, Jul 2008] (NCBI Entrez Gene Database, 4771)
Set type: biological term
Association: gene-biological term associations from literature-supported statements describing functions of genes
Measurement: association by literature curation

Genes (22):
- S100B (S100 calcium binding protein B)
- CHEK2 (checkpoint kinase 2)
- TIMP3 (TIMP metallopeptidase inhibitor 3)
- NF2 (NF2, moesin-ezrin-radixin like (MERLIN) tumor suppressor)
- CUL1 (cullin 1)
- PDGFRB (platelet derived growth factor receptor beta)
- BAP1 (BRCA1 associated deubiquitinase 1)
- TGFB1 (transforming growth factor beta 1)
- EIF3A (eukaryotic translation initiation factor 3 subunit A)
- DCAF1 (DDB1 and CUL4 associated factor 1)
- PTEN (phosphatase and tensin homolog)
- WASL (WASP like actin nucleation promoting factor)
- PPP1R14A (protein phosphatase 1 regulatory inhibitor subunit 14A)
- HRAS (HRas proto-oncogene, GTPase)
- SMARCB1 (SWI/SNF related BAF chromatin remodeling complex subunit B1)
- CCN2 (cellular communication network factor 2)
- LATS2 (large tumor suppressor kinase 2)
- LATS1 (large tumor suppressor kinase 1)
- CDKN2A (cyclin dependent kinase inhibitor 2A)
- AKT1 (AKT serine/threonine kinase 1)
- AMOT (angiomotin)
- SMO (smoothened, frizzled class receptor)
